Organism: Homo sapiens
Source: Harmonizome dataset COMPARTMENTS Curated Protein Localization Evidence Scores
Set type: cellular component
Association: protein-cellular component associations by integrating evidence from manual literature curation
Measurement: association by literature curation

Genes (9):
- TIMM10 (translocase of inner mitochondrial membrane 10)
- TIMM21 (translocase of inner mitochondrial membrane 21)
- SLC25A6 (solute carrier family 25 member 6)
- TIMM50 (translocase of inner mitochondrial membrane 50)
- TIMM23 (translocase of inner mitochondrial membrane 23)
- TIMM17B (translocase of inner mitochondrial membrane 17B)
- TIMM17A (translocase of inner mitochondrial membrane 17A)
- PAM16 (presequence translocase associated motor 16)
- TIMM23B (translocase of inner mitochondrial membrane 23 homolog B)

Set: mitochondrial inner membrane presequence translocase complex
The protein transport machinery of the mitochondrial inner membrane that contains three essential Tim proteins: Tim17 and Tim23 are thought to build a preprotein translocation channel while Tim44 interacts transiently with the matrix heat-shock protein Hsp70 to form an ATP-driven import motor. (Gene Ontology, GO_0005744)
